Gene set: CARDIOVASCULAR RISK FACTORS (AGE INTERACTION)
Species: Homo sapiens
Database: Enrichr library GWAS Catalog 2025
Set type: genes mapped to variants associated with a trait
Resource: https://www.ebi.ac.uk/gwas

Genes (9):
- APCDD1L (APC down-regulated 1 like)
- APOA5 (apolipoprotein A5)
- BLID (BH3-like motif containing, cell death inducer)
- BUD13 (BUD13 spliceosome associated protein)
- CADM1 (cell adhesion molecule 1)
- GK (glycerol kinase)
- IL1RAPL1 (interleukin 1 receptor accessory protein like 1)
- SORL1 (sortilin related receptor 1)
- STX16 (syntaxin 16)
